Set: amine binding
Species: Homo sapiens
Database: Harmonizome dataset GO Molecular Function Annotations 2015
Description: Interacting selectively and non-covalently with any organic compound that is weakly basic in character and contains an amino or a substituted amino group. (Gene Ontology, GO_0043176)
Link: http://amigo.geneontology.org/amigo/term/GO:0043176
Set type: molecular function

Genes (9):
- HTR1E (5-hydroxytryptamine receptor 1E)
- HTR1B (5-hydroxytryptamine receptor 1B)
- HTR2B (5-hydroxytryptamine receptor 2B)
- HTR2A (5-hydroxytryptamine receptor 2A)
- ALDH9A1 (aldehyde dehydrogenase 9 family member A1)
- HTR3A (5-hydroxytryptamine receptor 3A)
- HTR2C (5-hydroxytryptamine receptor 2C)
- HTR1D (5-hydroxytryptamine receptor 1D)
- HTR1F (5-hydroxytryptamine receptor 1F)
